# mRNA_KAT5_22196727

Organism: Homo sapiens
Source: Harmonizome dataset ESCAPE Omics Signatures of Genes and Proteins for Stem Cells
Set type: PubMedID
Association: gene-PubMedID associations by PubMedID of publication reporting gene signature
Measurement: association by data aggregation

Positive association (40):
- ARHGAP19 (Rho GTPase activating protein 19)
- ARID1B (AT-rich interaction domain 1B)
- ARL8A (ARF like GTPase 8A)
- BAHCC1 (BAH domain and coiled-coil containing 1)
- CBX6 (chromobox 6)
- CCND1 (cyclin D1)
- CDK2 (cyclin dependent kinase 2)
- CFHR1 (complement factor H related 1)
- DUSP16 (dual specificity phosphatase 16)
- EFS (embryonal Fyn-associated substrate)
- EIF2AK4 (eukaryotic translation initiation factor 2 alpha kinase 4)
- FOXQ1 (forkhead box Q1)
- FUBP1 (far upstream element binding protein 1)
- GCNT1 (glucosaminyl (N-acetyl) transferase 1)
- HAPSTR1 (HUWE1 associated protein modifying stress responses)
- HOXC5 (homeobox C5)
- INPP5D (inositol polyphosphate-5-phosphatase D)
- KAT5 (lysine acetyltransferase 5)
- KCTD15 (potassium channel tetramerization domain containing 15)
- KLHL42 (kelch like family member 42)
- MAG (myelin associated glycoprotein)
- MEX3A (mex-3 RNA binding family member A)
- MSL1 (MSL complex subunit 1)
- MTA3 (metastasis associated 1 family member 3)
- MTCL2 (microtubule crosslinking factor 2)
- NKX6-3 (NK6 homeobox 3)
- PEX1 (peroxisomal biogenesis factor 1)
- PHLDA2 (pleckstrin homology like domain family A member 2)
- PPARGC1B (PPARG coactivator 1 beta)
- PPP3R1 (protein phosphatase 3 regulatory subunit B, alpha)
- RUSC1 (RUN and SH3 domain containing 1)
- SACK1H (scaffolding CK1 anchoring protein H)
- SGK2 (serum/glucocorticoid regulated kinase 2)
- SLC25A37 (solute carrier family 25 member 37)
- SLC38A1 (solute carrier family 38 member 1)
- SMAD3 (SMAD family member 3)
- TFAP2C (transcription factor AP-2 gamma)
- ZMAT3 (zinc finger matrin-type 3)
- ZNF266 (zinc finger protein 266)
- ZNF48 (zinc finger protein 48)

Negative association (145):
- ABRA (actin binding Rho activating protein)
- ACADVL (acyl-CoA dehydrogenase very long chain)
- ADAMTS8 (ADAM metallopeptidase with thrombospondin type 1 motif 8)
- ADCY2 (adenylate cyclase 2)
- ADGRL3 (adhesion G protein-coupled receptor L3)
- ADH7 (alcohol dehydrogenase 7 (class IV), mu or sigma polypeptide)
- ADIPOQ (adiponectin, C1Q and collagen domain containing)
- ALDH1A2 (aldehyde dehydrogenase 1 family member A2)
- ANKRD22 (ankyrin repeat domain 22)
- ANTXR1 (ANTXR cell adhesion molecule 1)
- ANXA10 (annexin A10)
- ARG2 (arginase 2)
- BICC1 (BicC family RNA binding protein 1)
- C1orf116 (chromosome 1 open reading frame 116)
- CA3 (carbonic anhydrase 3)
- CAB39 (calcium binding protein 39)
- CACNA1S (calcium voltage-gated channel subunit alpha1 S)
- CALB1 (calbindin 1)
- CASP4 (caspase 4)
- CCL3 (C-C motif chemokine ligand 3)
- CD163 (CD163 molecule)
- CEACAM19 (CEA cell adhesion molecule 19)
- CERS4 (ceramide synthase 4)
- CFAP52 (cilia and flagella associated protein 52)
- CFH (complement factor H)
- CHGA (chromogranin A)
- CHRM3 (cholinergic receptor muscarinic 3)
- CHST7 (carbohydrate sulfotransferase 7)
- CITED1 (Cbp/p300 interacting transactivator with ED-rich tail 1)
- CITED4 (Cbp/p300 interacting transactivator with ED-rich tail 4)
- CLCA3P (chloride channel accessory 3, pseudogene)
- CLU (clusterin)
- CPB2 (carboxypeptidase B2)
- CPM (carboxypeptidase M)
- CST7 (cystatin F)
- CYP2S1 (cytochrome P450 family 2 subfamily S member 1)
- DCC (DCC netrin 1 receptor)
- DDIT4L (DNA damage inducible transcript 4 like)
- DDR2 (discoidin domain receptor tyrosine kinase 2)
- DGAT2 (diacylglycerol O-acyltransferase 2)
- DHH (desert hedgehog signaling molecule)
- DIO3 (iodothyronine deiodinase 3)
- DLL1 (delta like canonical Notch ligand 1)
- DNAH12 (dynein axonemal heavy chain 12)
- DOCK9 (dedicator of cytokinesis 9)
- DYNC1I1 (dynein cytoplasmic 1 intermediate chain 1)
- ECHDC3 (enoyl-CoA hydratase domain containing 3)
- ECM2 (extracellular matrix protein 2)
- EEF1D (eukaryotic translation elongation factor 1 delta)
- EFHB (EF-hand domain family member B)
- EIF1AX (eukaryotic translation initiation factor 1A X-linked)
- ELAVL3 (ELAV like RNA binding protein 3)
- ERCC4 (ERCC excision repair 4, endonuclease catalytic subunit)
- EVX1 (even-skipped homeobox 1)
- FBP1 (fructose-bisphosphatase 1)
- FGF1 (fibroblast growth factor 1)
- FXYD4 (FXYD domain containing ion transport regulator 4)
- GABRA1 (gamma-aminobutyric acid type A receptor subunit alpha1)
- GLRX (glutaredoxin)
- GPD1 (glycerol-3-phosphate dehydrogenase 1)
- GREM1 (gremlin 1, DAN family BMP antagonist)
- GRM5 (glutamate metabotropic receptor 5)
- GUCA1A (guanylate cyclase activator 1A)
- H1-2 (H1.2 linker histone, cluster member)
- H2BC4 (H2B clustered histone 4)
- H4C9 (H4 clustered histone 9)
- HDC (histidine decarboxylase)
- HOXD10 (homeobox D10)
- ID3 (inhibitor of DNA binding 3)
- ID4 (inhibitor of DNA binding 4)
- INPP4B (inositol polyphosphate-4-phosphatase type II B)
- IPMK (inositol polyphosphate multikinase)
- KCTD12 (potassium channel tetramerization domain containing 12)
- KRTAP5-1 (keratin associated protein 5-1)
- KRTAP5-4 (keratin associated protein 5-4)
- LGALS4 (galectin 4)
- LHX5 (LIM homeobox 5)
- LOC100505767
- LOC728392
- LONRF3 (LON peptidase N-terminal domain and ring finger 3)
- LRRN1 (leucine rich repeat neuronal 1)
- LTB (lymphotoxin beta)
- MARCHF1 (membrane associated ring-CH-type finger 1)
- MARVELD1 (MARVEL domain containing 1)
- MEOX2 (mesenchyme homeobox 2)
- MGLL (monoglyceride lipase)
- MSLN (mesothelin)
- MUC3A (mucin 3A, cell surface associated)
- MYO18B (myosin XVIIIB)
- NAT8B (N-acetyltransferase 8B (putative, gene/pseudogene))
- NELFA (negative elongation factor complex member A)
- NETO2 (neuropilin and tolloid like 2)
- OR10A5 (olfactory receptor family 10 subfamily A member 5)
- OR1E2 (olfactory receptor family 1 subfamily E member 2)
- P4HA2 (prolyl 4-hydroxylase subunit alpha 2)
- PCDH8 (protocadherin 8)
- PDGFRL (platelet derived growth factor receptor like)
- PDLIM3 (PDZ and LIM domain 3)
- PGCKA1 (PDCD10 and GCKIII kinases associated 1)
- PHACTR3 (phosphatase and actin regulator 3)
- PTS (6-pyruvoyltetrahydropterin synthase)
- RARRES1 (retinoic acid receptor responder 1)
- RCSD1 (RCSD domain containing 1)
- REXO1 (RNA exonuclease 1 homolog)
- RHBDL2 (rhomboid like 2)
- RIGI (RNA sensor RIG-I)
- RIPK3 (receptor interacting serine/threonine kinase 3)
- RND1 (Rho family GTPase 1)
- RNF20 (ring finger protein 20)
- RXRG (retinoid X receptor gamma)
- RYR3 (ryanodine receptor 3)
- S100A14 (S100 calcium binding protein A14)
- SAPCD1 (suppressor APC domain containing 1)
- SCAMP1 (secretory carrier membrane protein 1)
- SFTPD (surfactant protein D)
- SH3KBP1 (SH3 domain containing kinase binding protein 1)
- SLC1A1 (solute carrier family 1 member 1)
- SLC23A3 (solute carrier family 23 member 3)
- SLC35F1 (solute carrier family 35 member F1)
- SLC6A12 (solute carrier family 6 member 12)
- SLC6A8 (solute carrier family 6 member 8)
- SMPD3 (sphingomyelin phosphodiesterase 3)
- SP4 (Sp4 transcription factor)
- SPESP1 (sperm equatorial segment protein 1)
- SPINK2 (serine peptidase inhibitor Kazal type 2)
- SPZ1 (spermatogenic leucine zipper 1)
- STOX1 (storkhead box 1)
- SUSD3 (sushi domain containing 3)
- TACR3 (tachykinin receptor 3)
- TBC1D12 (TBC1 domain family member 12)
- TCP11L2 (t-complex 11 like 2)
- TERC (telomerase RNA component)
- TESC (tescalcin)
- TFCP2 (transcription factor CP2)
- TGFBI (transforming growth factor beta induced)
- THSD1 (thrombospondin type 1 domain containing 1)
- TIMP3 (TIMP metallopeptidase inhibitor 3)
- TMED3 (transmembrane p24 trafficking protein 3)
- TPO (thyroid peroxidase)
- TSPAN1 (tetraspanin 1)
- ULK4 (unc-51 like kinase 4)
- VSTM5 (V-set and transmembrane domain containing 5)
- ZNF451 (zinc finger protein 451)
- ZNF560 (zinc finger protein 560)
- ZPBP2 (zona pellucida binding protein 2)

Study: PMID:22196727
